Set: Cataract, Age-Related Nuclear
Species: Homo sapiens
Database: Enrichr library PhenGenI Association 2021
Set type: genes mapped to variants associated with a trait
Resource: https://www.ncbi.nlm.nih.gov/gap/phegeni

Genes (20):
AIG1 C1D COL4A1 CPLX2 CRYAA ETAA1 FOCAD HIP1 HIVEP2 HNRNPKP3 KCNAB1 LUZP2 MMAB PABPC1P2 PDE10A PTPRT RPL26P14 RPL36AP40 RPL9P23 SLC4A4
